# hsa-miR-935

Organism: Homo sapiens
Source: Harmonizome dataset TargetScan Predicted Conserved microRNA Targets
Set type: microRNA
Association: target gene-microRNA associations predicted using conserved miRNA seed sequences
Measurement: association by computational motif search

microRNA 935. microRNAs (miRNAs) are short (20-24 nt) non-coding RNAs that are involved in post-transcriptional regulation of gene expression in multicellular organisms by affecting both the stability and translation of mRNAs. miRNAs are transcribed by RNA polymerase II as part of capped and polyadenylated primary transcripts (pri-miRNAs) that can be either protein-coding or non-coding. The primary transcript is cleaved by the Drosha ribonuclease III enzyme to produce an approximately 70-nt stem-loop precursor miRNA (pre-miRNA), which is further cleaved by the cytoplasmic Dicer ribonuclease to generate the mature miRNA and antisense miRNA star (miRNA*) products. The mature miRNA is incorporated into a RNA-induced silencing complex (RISC), which recognizes target mRNAs through imperfect base pairing with the miRNA and most commonly results in translational inhibition or destabilization of the target mRNA. The RefSeq represents the predicted microRNA stem-loop. [provided by RefSeq, Sep 2009] (NCBI Entrez Gene Database, 100126325)

Genes (277):
CSNK1G3, ATG7, RERG, RER1, SPRTN, TRIP11, NAP1L4, SLC12A2, ANO10, SLC25A43, PLEKHH2, CDC14B, GMEB1, SLC5A3, FAM91A1, APOOL, TNKS, SYAP1, TBC1D9, RASSF6, DMD, TMEM248, TMEM263, SLC9B2, SH2D1B,
DCAF16, MYT1, ANKRD44, AAK1, TSHZ3, RUBCNL, DBN1, LRRC19, ZFAND6, ATXN1L, SCAMP5, EOMES, PLEKHM3, FBXW7, TOMM5, KCNC1, HOMEZ, MAP7D1, KIAA1671, HNRNPUL2, HCFC2, FOXJ3, ARAP3, TENM1, ARNT2,
ZNF197, LETMD1, POU2F1, GABARAPL2, CPEB1, EFHD1, LRRC55, ADRB1, ZC3H6, MIA2, XRN1, SP2, MYOCD, EIF4G2, SUMO2, FAT3, GRIK3, UBE2A, ZNF704, HOOK3, DNMT3B, AKAP19, WAPL, GOLGA1, ARIH1,
OSER1, NMT1, CNTD1, PRRC2C, TCEANC2, SCAI, WIPF3, ARL8A, HNRNPUL1, EWSR1, PAPOLA, CDC50A, FGF1, MTCL2, RELN, CAB39, GNL1, KIAA0232, PAX7, NCOA7, UBE2N, ZNF41, SCARB2, ZZZ3, APC,
LCOR, BRPF1, GLUD1, NOL4, ABHD13, GFPT2, UBXN4, SAP30L, PKIA, IREB2, CEACAM1, ZFC3H1, H2AZ2, PTPRS, ZNF746, TOX, GORASP2, ZNF207, OSTM1, RIMOC1, CEP350, ARHGEF3, ATP1B3, SLC41A1, ADAM12,
SNX15, TPM3, PDPK1, OSBPL6, MAP3K2, LBH, GPHN, LARP4, DAB2, INO80, MID2, SMARCD1, ADAM9, ARF3, RBM22, FMR1, NOTCH1, SLF2, GAREM1, FSCN1, FGD6, DSEL, LENG8, NCAM1, BACH2,
MBNL2, PLS3, CACNA2D2, FBXO11, SHISA9, RNF14, SLC25A4, APBA1, RABEP1, SLC39A1, CS, SRGAP3, GPD2, ZFAND5, MED9, H3-3A, UNKL, PAX6, RBM20, CDON, ANKRD17, SRP19, KPNA3, PNMA2, ACSL3,
ARL3, NFE2L1, ZFP91, SUN2, PFN2, RIT1, CCER1, CEBPB, CBX5, RTN3, GIT1, SPOPL, SEPTIN6, NLRP3, NFIB, IPO7, RARB, SRSF2, OLA1, ADCY7, PITPNM2, KHDRBS2, HIPK2, SEC61A1, CDK17,
NR2C2, HMGB1, ZMYM3, ESYT2, STIM1, TBC1D15, CCDC85C, CRKL, F3, SP3, USP47, RAP1A, KLHL28, MTMR3, MEF2D, TNRC6B, HAPLN2, MTUS2, SPOCK2, SRF, TM9SF3, CALML4, GRIA4, IMPDH1, FBXO28,
UBE2D3, EMB, PDE7B, SENP1, SPRY4, HSDL1, SKI, TENT5C, SH3TC2, ACBD5, BCL11B, TRAPPC10, GIGYF1, ETV5, ULK2, GLI3, ONECUT2, RORA, NR2F2, NFIA, NAA50, KLHL6, IKZF2, KSR2, DIO2,
PHIP, LPP, SNX18, GLUL, TRPS1, RTKN2, KRAS, FOXP2, SUSD6, UBN2, STX6, ATXN7L1, ATXN3, MYO5B, SERBP1, CUX1, LSM8, EVI5, GATC, PPARGC1B, SEMA3E, FZD4, PTGR3, COX15, XYLT1,
TRIM67, CREBZF

Link: http://www.targetscan.org/cgi-bin/targetscan/vert_70/targetscan.cgi?mirg=hsa-miR-935
